# BMP signaling pathway

Organism: Gallus gallus
Source: Gene Ontology annotations
Aspect: biological process
Evidence codes: IBA biological aspect of ancestor; IDA direct assay; IEA electronic annotation; ISA sequence alignment; ISS sequence or structural similarity

The series of molecular signals initiated by the binding of a member of the BMP (bone morphogenetic protein) family to a receptor on the surface of a target cell, and ending with the regulation of a downstream cellular process, e.g. transcription.

Genes annotated directly (5):
- ATVR1 (serine/threonine-protein kinase receptor): involved in, IBA; IEA; ISA PMID:10885742; ISS PMID:10885742
- BMPR1B (bone morphogenetic protein receptor type 1B): involved in, IBA; IEA; ISS
- MSX1 (msh homeobox 1): acts upstream of or within, IDA PMID:19850029
- WNT1 (Wnt family member 1): acts upstream of or within, IDA PMID:19850029
- WNT3A (Wnt family member 3A): acts upstream of or within, IDA PMID:19850029

Genes annotated directly: involved in, IBA; IEA (13):
- BMP10 (bone morphogenetic protein 10)
- BMP2 (bone morphogenetic protein 2)
- BMP4 (bone morphogenetic protein 4)
- BMP6 (bone morphogenetic protein 6)
- BMP7 (bone morphogenetic protein 7)
- BMPR1A (bone morphogenetic protein receptor type 1A)
- BMPR2 (bone morphogenetic protein receptor type 2)
- FAM83G (family with sequence similarity 83, member G)
- GDF5 (growth differentiation factor 5)
- GDF6 (growth differentiation factor 6)
- LOC101751669 (hemojuvelin-like)
- SMAD5 (SMAD family member 5)
- SMAD6 (SMAD family member 6)

Genes annotated directly: involved in, IEA (11):
DDX5, NOG, NFIA, ATF2, CHRD, HIVEP1, SLC39A5, DLX5, SOSTDC1, BMP5, PDCD4

Genes annotated directly: involved in, IBA (14):
SCUBE2, SMAD9, SMAD10, RGMA, SCUBE1, LOC121108244, ACVRL1, GDF2, BMP8A, LEFTY1, SMAD4, SCUBE3, A0A8V0YHH6, A0A8V0ZRX3

Identifier: GO:0030509
Synonyms: BMP signalling pathway; bone morphogenetic protein signaling pathway; bone morphogenetic protein signalling pathway
Parent terms: is a transforming growth factor beta receptor superfamily signaling pathway; part of cellular response to BMP stimulus
